Organism: Danio rerio
Source: Gene Ontology annotations
Aspect: biological process
Evidence codes: IBA biological aspect of ancestor

Genes annotated directly (1):
- exosc9 (exosome component 9): involved in, IBA

GO term: U1 snRNA 3'-end processing
Any process involved in forming the mature 3' end of a U1 snRNA molecule.
Identifier: GO:0034473
Synonyms: U1 snRNA 3' end processing
Parent terms: is a snRNA 3'-end processing
